MP_SOCIAL_WITHDRAWAL
Mus musculus, MSigDB 2026.2.Mm, Mammalian Phenotype Ontology

reclusive behavior; the tendency to refrain from participating in social situations and to seek isolation

Exact source: MP:0001361

Members (21):
Arx, Cdkl5, Cntnap2, Crtc1, Dlgap4, Eid1, Elfn2, Fmr1, Grin1, Grin2b, Iqsec2, Lrfn2, Maged1, Map6, Pak2, Pianp, Plau, Shank3, Slc6a4, Syngap1, Tcf4
